Organism: Xenopus tropicalis
Source: Alliance of Genome Resources disease annotations
Evidence codes: IEA electronic annotation

Associated genes (1):
- wls (wntless Wnt ligand secretion mediator): implicated via orthology, IEA based on WLS (Hsa), Wls (Mmu)

Disease: Zaki syndrome
A syndrome characterized by developmental delay, progressive microcephaly, short stature, and dysmorphic features including sparse scalp hair, cupped ears, wide nose and mouth, short philtrum, and high-arched palate that has material basis in homozygous or compound heterozygous mutation in the WLS gene on chromosome 1p31.3. Additional variable features may include ocular, skeletal, cardiac, and renal anomalies.
Identifier: DOID:0070473
Synonyms: MICROCEPHALY, PROGRESSIVE, WITH DEVELOPMENTAL DELAY, CUPPED EARS, AND DYSMORPHIC FEATURES; WLS-RELATED CONDITION; WLS SYNDROME; ZKS
Parent terms: is a autosomal recessive disease; is a microcephaly; is a syndrome; is a Congenital Abnormalities; is a Dwarfism; is a Developmental Disabilities
